GO term: cellular response to low-density lipoprotein particle stimulus
Species: Homo sapiens
Database: Gene Ontology annotations
Description: Any process that results in a change in state or activity of a cell (in terms of movement, secretion, enzyme production, gene expression, etc.) as a result of a low-density lipoprotein particle stimulus.
Identifier: GO:0071404
Parent terms: is a response to lipoprotein particle; is a cellular response to lipoprotein particle stimulus
Child terms with annotated genes: low-density lipoprotein particle mediated signaling (4); cellular response to oxidised low-density lipoprotein particle stimulus (13)
Aspect: biological process
Evidence codes: IDA direct assay; IEA electronic annotation; IEP expression pattern; IGI genetic interaction; IMP mutant phenotype; ISS sequence or structural similarity; NAS non-traceable author statement

Genes annotated directly (16):
- MIR302A (microRNA 302a): involved in, IDA (occurs in macrophage) PMID:25524771
- MIR135A1 (microRNA 135a-1): involved in, IGI with RNAcentral:URS0000CCE0E6_9606 (occurs in macrophage) PMID:31545249
- MIR92A1 (microRNA 92a-1): involved in, IDA (occurs in endothelial cell of umbilical vein) PMID:24255059
- MIR758 (microRNA 758): involved in, IDA (occurs in macrophage) PMID:21885853
- SREBF2 (sterol regulatory element binding transcription factor 2): involved in, IEP PMID:15358760
- ABCA1 (ATP binding cassette subfamily A member 1): involved in, NAS PMID:15358760
- LDLR (low density lipoprotein receptor): involved in, IMP PMID:6299582
- GAS5 (growth arrest specific 5): involved in, IMP (occurs in macrophage) PMID:31545249; IMP (occurs in macrophage) PMID:33128668
- MIR4286 (microRNA 4286): involved in, IMP (occurs in endothelial cell of umbilical vein) PMID:32141990
- SOCS5 (suppressor of cytokine signaling 5): involved in, IEA
- RXRA (retinoid X receptor alpha): involved in, IDA PMID:9568716
- TGFB1 (transforming growth factor beta 1): involved in, IMP PMID:32141990
- CASR (calcium sensing receptor): involved in, IEA
- PPARG (peroxisome proliferator activated receptor gamma): involved in, IDA PMID:9568716
- CES1 (carboxylesterase 1): involved in, IMP (occurs in macrophage) PMID:18762277
- ITGB2 (integrin subunit beta 2): involved in, ISS

Genes annotated directly: involved in, ISS; IEA (6):
- CD36 (CD36 molecule (CD36 blood group))
- CD81 (CD81 molecule)
- CD9 (CD9 molecule)
- FCER1G (Fc epsilon receptor Ig)
- ITGB1 (integrin subunit beta 1)
- SYK (spleen associated tyrosine kinase)

Complexes and other annotated entities (1):
- hsa-miR-155-5p: involved in, IMP (occurs in macrophage derived foam cell) PMID:21030878

Further genes annotated to more specific terms (15):
TXNIP, MIR146A, AKT1, TLR4, TREM2, TICAM1, MIR20A, TLR6, CDH13, MYD88, ADTRP, CD68, APP, MIA3, LPL
